Organism: Mus musculus
Source: Alliance of Genome Resources disease annotations
Evidence codes: IEA electronic annotation

Associated genes (3):
- Amh (anti-Mullerian hormone): implicated via orthology, IEA based on AMH (Hsa)
- Cyp19a1 (cytochrome P450, family 19, subfamily a, polypeptide 1): implicated via orthology, IEA based on cyp19a1a (Dre)
- Hsd17b3 (hydroxysteroid (17-beta) dehydrogenase 3): implicated via orthology, IEA based on HSD17B3 (Hsa)

Further genes annotated to more specific terms (113):
- Zswim7 (zinc finger SWIM-type containing 7)
- Casp3 (caspase 3)
- Nr0b1 (nuclear receptor subfamily 0, group B, member 1)
- Pole (polymerase (DNA directed), epsilon)
- Nr2f2 (nuclear receptor subfamily 2, group F, member 2)
- Ren1 (renin 1 structural)
- Alpl (alkaline phosphatase, liver/bone/kidney)
- Hsd3b4 (hydroxy-delta-5-steroid dehydrogenase, 3 beta- and steroid delta-isomerase 4)
- Rxfp2 (relaxin/insulin-like family peptide receptor 2)
- Twnk (twinkle mtDNA helicase)
- Lhcgr (luteinizing hormone/choriogonadotropin receptor)
- Pparg (peroxisome proliferator activated receptor gamma)
- Ngf (nerve growth factor)
- Cyp11a1 (cytochrome P450, family 11, subfamily a, polypeptide 1)
- Nr5a1 (nuclear receptor subfamily 5, group A, member 1)
- Pomc (pro-opiomelanocortin-alpha)
- Stard13 (StAR related lipid transfer domain containing 13)
- Htra2 (HtrA serine peptidase 2)
- Gata4 (GATA binding protein 4)
- Eral1 (Era like 12S mitochondrial rRNA chaperone 1)
- Map3k1 (mitogen-activated protein kinase kinase kinase 1)
- Por (cytochrome p450 oxidoreductase)
- Cbx2 (chromobox 2)
- Hsf1 (heat shock factor 1)
- Alx4 (aristaless-like homeobox 4)
- Prl3c1 (prolactin family 3, subfamily c, member 1)
- Hars2 (histidyl-tRNA synthetase 2)
- Akr1c19 (aldo-keto reductase family 1, member C19)
- H6pd (hexose-6-phosphate dehydrogenase (glucose 1-dehydrogenase))
- Hsd17b4 (hydroxysteroid (17-beta) dehydrogenase 4)
- Fshr (follicle stimulating hormone receptor)
- Akr1cl (aldo-keto reductase family 1, member C-like)
- Sox10 (SRY (sex determining region Y)-box 10)
- Dhh (desert hedgehog)
- Ren2 (renin 2 tandem duplication of Ren1)
- Hars1 (histidyl-tRNA synthetase 1)
- Fancl (Fanconi anemia, complementation group L)
- Akp3 (alkaline phosphatase 3, intestine, not Mn requiring)
- Sts (steroid sulfatase)
- Zfpm2 (zinc finger protein, multitype 2)
- Colec11 (collectin sub-family member 11)
- Sox9 (SRY (sex determining region Y)-box 9)
- Hsd3b5 (hydroxy-delta-5-steroid dehydrogenase, 3 beta- and steroid delta-isomerase 5)
- Hrob (homologous recombination factor with OB-fold)
- Hsd3b8 (hydroxy-delta-5-steroid dehydrogenase, 3 beta- and steroid delta-isomerase 8)
- Dap3 (death associated protein 3)
- Lmna (lamin A)
- Prokr2 (prokineticin receptor 2)
- Sry (sex determining region of Chr Y)
- Wnt4 (WNT family member 4)
- Cyp21a1 (cytochrome P450, family 21, subfamily a, polypeptide 1)
- Prok2 (prokineticin 2)
- Esr2 (estrogen receptor 2 (beta))
- Star (steroidogenic acute regulatory protein)
- Fgfr1 (fibroblast growth factor receptor 1)
- Akr1c18 (aldo-keto reductase family 1, member C18)
- Alpi (alkaline phosphatase, intestinal)
- Dhx37 (DEAH-box helicase 37)
- Bmp15 (bone morphogenetic protein 15)
- Akr1c20 (aldo-keto reductase family 1, member C20)
- Cyp17a1 (cytochrome P450, family 17, subfamily a, polypeptide 1)
- Alppl2 (alkaline phosphatase, placental-like 2)
- Adamts16 (ADAM metallopeptidase with thrombospondin type 1 motif 16)
- Insl3 (insulin-like 3)
- Il6st (interleukin 6 signal transducer)
- Akr1c13 (aldo-keto reductase family 1, member C13)
- Igfals (insulin-like growth factor binding protein, acid labile subunit)
- Akr1c14 (aldo-keto reductase family 1, member C14)
- Fas (Fas cell surface death receptor)
- Wdr11 (WD repeat domain 11)
- Igf1r (insulin-like growth factor I receptor)
- Wt1 (WT1 transcription factor)
- Mrps22 (mitochondrial ribosomal protein S22)
- Psmc3ip (proteasome (prosome, macropain) 26S subunit, ATPase 3, interacting protein)
- Tspyl1 (testis-specific protein, Y-encoded-like 1)
- Gfer (growth factor, augmenter of liver regeneration)
- Akr1c12 (aldo-keto reductase family 1, member C12)
- Hsd3b3 (hydroxy-delta-5-steroid dehydrogenase, 3 beta- and steroid delta-isomerase 3)
- Cyb5a (cytochrome b5 type A (microsomal))
- Vdr (vitamin D (1,25-dihydroxyvitamin D3) receptor)
- Hsd3b9 (hydroxy-delta-5-steroid dehydrogenase, 3 beta- and steroid delta-isomerase 9)
- Nup107 (nucleoporin 107)
- Syne2 (spectrin repeat containing, nuclear envelope 2)
- Hsd3b1 (hydroxy-delta-5-steroid dehydrogenase, 3 beta- and steroid delta-isomerase 1)
- Anxa5 (annexin A5)
- Hhat (hedgehog acyltransferase)
- Sohlh1 (spermatogenesis and oogenesis specific basic helix-loop-helix 1)
- Mcm9 (minichromosome maintenance 9 homologous recombination repair factor)
- Igfbp3 (insulin-like growth factor binding protein 3)
- Hdac8 (histone deacetylase 8)
- Akr1c6 (aldo-keto reductase family 1, member C6)
- Cyp11b2 (cytochrome P450, family 11, subfamily b, polypeptide 2)
- Akr1c21 (aldo-keto reductase family 1, member C21)
- Esr1 (estrogen receptor 1 (alpha))
- Hsd3b2 (hydroxy-delta-5-steroid dehydrogenase, 3 beta- and steroid delta-isomerase 2)
- Spidr (scaffolding protein involved in DNA repair)
- Stard8 (StAR related lipid transfer domain containing 8)
- Amhr2 (anti-Mullerian hormone type 2 receptor)
- Hsd17b12 (hydroxysteroid (17-beta) dehydrogenase 12)
- Kat7 (K(lysine) acetyltransferase 7)
- Cyp11b1 (cytochrome P450, family 11, subfamily b, polypeptide 1)
- Hsdl1 (hydroxysteroid dehydrogenase like 1)
- Hoxd13 (homeobox D13)
- Lars2 (leucyl-tRNA synthetase, mitochondrial)
- Fkbp4 (FK506 binding protein 4)
- Ar (androgen receptor)
- Hsd11b1 (hydroxysteroid 11-beta dehydrogenase 1)
- Clpp (caseinolytic mitochondrial matrix peptidase proteolytic subunit)
- Las1l (LAS1-like (S. cerevisiae))
- Hsd3b6 (hydroxy-delta-5-steroid dehydrogenase, 3 beta- and steroid delta-isomerase 6)
- Dlc1 (deleted in liver cancer 1)
- Igf1 (insulin-like growth factor 1)
- Kdm5a (lysine demethylase 5A)

Disease: disorder of sexual development
A gonadal disease that is characterized by atypical development of chromosomal, gonadal, or anatomic sex.
Identifier: DOID:1923
Synonyms: ambiguous genitalia; disorder of sexual differentiation; Disorders of Sex Development; disorders of sexual development; genital ambiguities; Genital Ambiguity
Parent terms: is a gonadal disease; is a Urogenital Abnormalities
Child terms with annotated genes: Mullerian aplasia and hyperandrogenism (1); methemoglobinemia and ambiguous genitalia (1); cryptorchidism (24); hyperandrogenism (7); gynecomastia (7); gonadal dysgenesis (52); pseudohermaphroditism (7); androgen insensitivity syndrome (3); Adrenogenital Syndrome (27); Sex Chromosome Disorders of Sex Development (3); 46, XY Disorders of Sex Development (38); 46, XX Disorders of Sex Development (23); Ovotesticular Disorders of Sex Development (1)
